Organism: Macaca mulatta
Source: Gene Ontology annotations
Aspect: cellular component
Evidence codes: IBA biological aspect of ancestor; IEA electronic annotation

Genes annotated directly (3):
- DIPK2A (divergent protein kinase domain 2A): part of, IEA
- SCYL1 (SCY1 like pseudokinase 1): part of, IEA
- TMED3 (transmembrane p24 trafficking protein 3): part of, IBA

Genes annotated directly: part of, IEA; IBA (6):
- ARCN1 (archain 1)
- COPA
- COPG1
- COPG2
- COPZ1
- COPZ2

Genes annotated directly: part of, IBA; IEA (4):
A0A5F7ZKL9, COPB1, COPB2, COPE

GO term: COPI vesicle coat
One of two multimeric complexes that forms a membrane vesicle coat. The mammalian COPI subunits are called alpha-, beta-, beta'-, gamma-, delta-, epsilon- and zeta-COP. Vesicles with COPI coats are found associated with Golgi membranes at steady state.
Identifier: GO:0030126
Synonyms: coatomer
Parent terms: is a vesicle coat; part of Golgi apparatus; part of COPI-coated vesicle membrane
